Organism: Xenopus tropicalis
Source: Gene Ontology annotations
Aspect: molecular function
Evidence codes: ISS sequence or structural similarity

Genes annotated directly (1):
- slc7a6 (solute carrier family 7 (amino acid transporter light chain, y+L system), member 6): enables, ISS

GO term: L-lysine:L-arginine antiporter activity
Enables the transfer of a solute or solutes from one side of a membrane to the other according to the reaction: L-lysine(out) + L-arginine(in) = L-lysine(in) + L-arginine(out).
Identifier: GO:0106439
Parent terms: is a L-lysine transmembrane transporter activity; is a antiporter activity; is a L-arginine transmembrane transporter activity
